Organism: Homo sapiens
Source: Harmonizome dataset PFOCR Pathway Figure Associations 2024
Set type: pathway
Association: protein-pathway associations extracted from figures in published literature
Measurement: association by literature curation

Genes (8):
- TLR5 (toll like receptor 5)
- TLR4 (toll like receptor 4)
- TLR2 (toll like receptor 2)
- STAT3 (signal transducer and activator of transcription 3)
- MYD88 (MYD88 innate immune signal transduction adaptor)
- SIGIRR (single Ig and TIR domain containing)
- IRAK1 (interleukin 1 receptor associated kinase 1)
- TOLLIP (toll interacting protein)

Gene list: PMC10243706__F1
Necrotizing enterocolitis in premature infants—A defect in the brakes? Evidence from clinical and animal studies (Pathway Figure Optical Character Recognition, )
Study: PMC10243706
Link: https://pfocr.wikipathways.org/figures/PMC10243706__F1.html
